Gene list: GB2
Species: Homo sapiens
Database: Harmonizome dataset DepMap CRISPR Gene Dependency
Description: Gallbladder Adenocarcinoma, NOS cell line (Cancer Dependency Map)
Link: https://depmap.org/portal/cell_line/ACH-001961
Set type: cell line
Association: gene-cell line associations by sensitivity of cell line to gene knockdown
Measurement: relative cell proliferation

Genes (386):
PWWP3A, TSPAN13, HLA-DOA, WNT3, PDS5B, CABP2, DUSP28, C1QC, SLC10A2, SLC39A14, RTP5, ALDH3B2, MAP1A, AVL9, ZEB1, B3GNT2, C1QB, QPRT, HACL2, VPS33B, LMO4, PLEKHH3, KCNK5, HNF1A, SIRT3,
FGF19, MAPKBP1, C2, ZDHHC1, NTN3, GABRG1, SLC38A1, PIGT, PGLYRP4, CSDC2, SH2B3, INPP5J, S100A8, P2RX5, MKI67, EID3, IL32, RILPL1, NCOR2, GANAB, MAPK6, PNMA2, OXCT2, CLCF1, SNED1,
KCNJ4, MYBL1, H2BC7, FMO1, C1QA, EIPR1, GNPNAT1, NF2, DLG3, FLG, SELENBP1, TMEM134, ERICH5, SLC39A1, SLC35A2, PNMA8B, CFAP251, UCN2, RBM47, SLC41A2, FKBP15, B3GNT4, SCX, PTPRCAP, FCRLA,
PBRM1, SPRING1, PRKCSH, CORT, PIGV, TMEM132D, RAB35, RILPL2, NFKBIL1, RIIAD1, SMPD3, PLEKHA6, HES6, CHRDL2, MATCAP1, CAMK2N2, MCRIP1, NUDT2, PLA2G4B, ID1, DMBX1, TRIM7, TUBB6, DIRAS1, VAC14,
RFLNA, RAB1A, MRGPRD, UBE2L6, MYO9B, SH2D3C, PRKCQ, ISG15, CYP4B1, TESMIN, FBXW12, PLBD1, PIGA, CHMP1A, ZNF362, TESC, SLC27A4, SNCB, PTX4, CCDC60, DCPS, SLCO2B1, ACAP2, GDPD5, PTPN6,
PLBD2, GPR152, AKT1S1, MRGPRE, MGAT5B, UGT1A3, CREB3, HTT, AK1, MMAB, PPCDC, EMC2, TFG, TMEM151A, CLIC4, GAL, CAMP, RARRES2, SNX15, HS3ST6, CABP1, SLC22A11, TMEM278, ZBTB8B, TXNIP,
HCN2, ZNF862, GPRIN3, IFT27, SACK1B, KCNK3, MAPKAPK5, CCL19, DHRS7B, ZBTB7A, TMEM35B, COG5, VPS26A, ITGB1, TEX19, ACOX1, TCTN2, FBXO11, MUC5B, TPCN2, AGO2, MGLL, SOWAHA, PNRC2, NFAM1,
GARIN1B, SP100, SGPP2, FLYWCH2, OR5L2, TNXB, CBLN3, TSPAN16, PPY, TPRA1, TKTL2, FOXJ1, B3GNT9, GCGR, ERP29, SCGB1D4, SOCS3, APTX, GAB2, EXTL1, IGFALS, IPO5, C6orf15, TEX46, UGP2,
KSR2, CLIC6, MAP3K6, B3GAT3, POR, CYTH2, TNF, SOS1, DIAPH3, CGREF1, SLC30A2, LRRC43, PRSS50, NBPF3, TCP11, APPL2, LUC7L2, TMEM40, KLHDC8B, ZNF444, CASTOR1, SCN5A, HPD, TIGIT, ABCB9,
AGPAT2, AP5B1, WASF1, B3GNT5, KLHL34, CAMKK2, PEMT, RHEX, EGFR, MPRIP, PLA2G15, CRK, VAPA, RFX5, PRKCI, RHPN2, PAXIP1, CUX2, WNT11, OTOA, ESYT2, KLHL14, AVPR1B, KRTAP5-9, RNF10,
RAB18, SERPINF2, OGFOD3, RGS22, SNX17, MGAT1, NOXO1, ZNF674, LAPTM4B, HOXB1, PIGU, SGSH, WDR86, TMEM230, PITX1, ARX, DOCK5, OTUB2, TM9SF2, LCE3D, CABP4, VIPAS39, CLEC18A, FOXK2, ITGAD,
PTPN2, SLC16A8, C12orf42, C5orf34, TRERF1, HCAR1, ADAMTSL4, PARVG, PGLYRP3, TIE1, XCL1, EMC6, OR5B2, ATXN7L3, CYB5B, OR2T29, LHFPL4, ELMO2, SRM, KCTD13, CHKA, TMEM41A, MOGS, FSD1, ABI1,
SLC25A25, MSC, XYLB, MARCKSL1, CYFIP1, SLC7A1, FADD, PPID, NAT9, SPANXN1, PIGN, ANO9, THEM4, ZNF205, PTDSS1, EGR3, NXNL1, MRGPRF, PGM3, DET1, LIMD1, SCRT1, SLC24A4, ATXN7L2, CD151,
RGS14, PSD2, PMM2, POLG, ASPHD1, UBR7, ARMC3, ADGRG3, SEZ6L, PRR22, F5, ANKS1B, FAM161B, ZSWIM8, FOXL2NB, MSI1, GABPB2, USP18, TM4SF5, MISP, TBX10, MICAL3, PSMD9, TCIRG1, CPT1A,
PRUNE1, LARP1, ALG8, ZFP92, CD4, TM2D2, EPHA2, TRMT61A, TRAF2, CTBP2, TSNAXIP1, H2BC3, SREBF1, CYB561D2, LDHA, PDPR, GALE, CLIP2, NIBAN2, LMTK1, VPS4A, SH3BGRL3, KHSRP, GPR55, CTRL,
IL31, CCNDBP1, POM121, ESRRA, SNX9, CCDC63, TMEM119, BAG6, GALNT15, FBP2, PLA2G1B
